Organism: Drosophila melanogaster
Source: FlyBase phenotype annotations (phenotypic class, or the anatomical structure affected)

Genes whose perturbation gives this phenotype (27):
- abd-A: abd-A<M3> PMID:2575516; abd-A<C1> PMID:16453832; abd-A<M1> PMID:1911392; 5 more
- Abd-B: Abd-B<M8> PMID:7918101; Abd-B<297> (ectopic, somatic clone) PMID:16453854; Abd-B<iab8-rv5> (ectopic, somatic clone) PMID:16453854; 16 more
- Asx (Additional sex combs): Asx<12> PMID:1349871; Asx<16> PMID:1349871; Asx<11> PMID:1349871; 4 more
- CTCF (CTCF): CTCF<GE24185> PMID:17805343
- CycA (Cyclin A): CycA<C8LR1> PMID:12756185
- D (Dichaete): D<r8> PMID:8951082; D<10> PMID:8951082
- Ets97D (Ets at 97D): Ets97D<tne-1> PMID:8247539; Ets97D<902> PMID:8247539
- eve (even skipped): eve<4>; eve<1> PMID:10027288
- fs(2)mel3 (female sterile (2) maternal effect lethal 3): fs(2)mel3<3> (maternal effect)
- ftz (fushi tarazu): ftz<Ual1> PMID:7557378; ftz<Ual3> PMID:7557378
- gcm (glial cells missing): gcm<ΔP1> PMID:11783993
- gt (giant): gt<hs.PC> PMID:1576969
- hry (hairy): hry<G4AD.1-333.hs> PMID:9003784
- Hsc70-4 (Heat shock protein 70 cognate 4): Hsc70-4<03550> (maternal effect) PMID:8978055
- kni (knirps): kni<8> PMID:2904128; kni<2> PMID:3082519; kni<11> PMID:3082519
- Pc (Polycomb): Pc<1> (male) PMID:15749019; Pc<3> (male) PMID:15749019
- ph-d (polyhomeotic distal): ph-d<4> PMID:7958995; ph-d<2> PMID:7958995; ph-d<401> PMID:7958995
- ph-p (polyhomeotic proximal): ph-p<4> PMID:7958995; ph-p<2> PMID:7958995; ph-p<410> PMID:7958995
- Ras85D (Ras oncogene at 85D): Ras85D<e2F> PMID:8978043; Ras85D<05703> PMID:8978043
- Rca1 (Regulator of cyclin A1): Rca1<03300> PMID:12756185
- run (runt): run<VP16.1-506.hs> PMID:9003784
- slp1 (sloppy paired 1): slp1<Δ34B> PMID:7926775
- slp2 (sloppy paired 2): slp2<Δ34B> PMID:7926775
- sxc (super sex combs): sxc<1>
- tll (tailless): tll<1> PMID:3080349
- Ubx (Ultrabithorax): Ubx<MX12> PMID:7918101; Ubx<bxd-DB6>; Ubx<9.22-C1> PMID:16453832; 21 more
- upd1 (unpaired 1): upd1<M5> PMID:3084105; upd1<C43> PMID:3084105; upd1<M5> PMID:28305337; 1 more

Further genes annotated to more specific terms (103):
Ser, LanA, pon, Acsl, pum, tor, rho, psq, rl, exd, prd, mud, vvl, kn, drk, osk, CycE, btd, hth, Ino80, Cdk4, cri, vah, drl, CtsL1,
spi, lncRNA:iab4, dome, gsb-n, nej, trx, alb, pnt, dsh, insc, oc, egh, mys, swa, tin, E(z), Tig, sub, htl, tkv, mxc, stau, bcd, nkd, lola,
Egfr, if, smo, gsb, esc, cnc, arm, por, ato, ab, Prosbeta6, vas, aos, pck, Nrg, put, numb, Scm, fs(2)mel4, Gug, upd3, Stat92E, Dr, N, wg,
Su(dpp)YE10, nanos, hop, kis, ap, pho, cype, Sxl, Pcl, Kr, vls, Dsp1, pros, Sos, tud, spdo, en, vn, hh, Fas3, fs(2)mel2, sgg, Sce, ptc, gpp,
vcg, scw, rib

Phenotype: abdominal segment 4
Fourth most anterior segment of the abdomen.
Identifier: FBbt:00000025
Parent terms: is a anterior abdominal segment
Child terms with annotated genes: embryonic abdominal segment 4 (31); larval abdominal segment 4 (88); adult abdominal segment 4 (28); abdominal 4 dorsal adult muscle precursor cell (1); abdominal 4 lateral adult muscle precursor cell (2); abdominal 4 ventral adult muscle precursor cell (1); abdominal 4 neuroblast NB3-5 (1); abdominal 4 neuroblast NB5-2 (1)
